Gene list: PMC7681055-ACEL-19-e13226-s015.xlsx-Sheet1-Ryk-dependent FOXO3 Targets FOXO3
Species: Homo sapiens
Database: Enrichr library Rummagene transcription factors
Study: PMC7681055
Set type: gene sets mined from supplementary tables of open-access papers
Resource: https://rummagene.com/

Genes (101):
RGCC, EVA1A, CCDC181, TUNAR, LTV1, RTN4R, ATOH8, B3GALT2, SPRYD7, NXT1, MCTS2, NBR1, MRC2, BEND3, DNTTIP2, RGMA, KLF16, GADD45B, YARS2, MTHFD2, STARD5, GRIN2B, KCNF1, PKP2, CHMP1B,
ABTB1, BCAR1, ZBTB7B, RASL11B, NSDHL, LLPH, ZFP64, ZNF48, CCN2, BCL2L11, CXCL6, TRMT5, ULBP2, TCIM, TIGD4, F2RL1, SLC6A9, PLEKHF1, PER2, GRHL1, TMCC3, RASSF2, DEPP1, CXCL5, EN1,
CGN, LONRF1, PAK1IP1, FYCO1, SLC1A5, ULBP1, TUBD1, CCDC160, PIM2, SLC1A4, ZFP36, PTX3, EXOSC5, SYF2, TACC1, CHST3, EXO5, UTP3, ZMYM6, ULBP3, TSHZ1, CIRSR, APLNR, ZNF212, DNAJB5,
NOP2, GDF15, APOL6, TRMT6, TYW2, MAP3K9, CDC25A, TAGLN3, PPP1R15A, KBTBD4, CASS4, RSPH9, RNFT2, MXI1, CHIC2, SERTAD1, RAB33A, NATD1, PLEKHO1, MMACHC, SRP19, CALCRL, JMY, BCL3, ETS2,
CDKN2AIP
